Organism: Homo sapiens
Source: Gene Ontology annotations
Aspect: biological process
Evidence codes: IBA biological aspect of ancestor; IDA direct assay; IEA electronic annotation; IEP expression pattern; IMP mutant phenotype; ISS sequence or structural similarity; NAS non-traceable author statement; TAS traceable author statement

Genes annotated directly (94):
- CALCRL (calcitonin receptor like receptor): involved in, IDA PMID:20596610; IBA
- EFNB2 (ephrin B2): involved in, IDA PMID:12734395; IDA PMID:22555806; IEA
- ANGPT2 (angiopoietin 2): involved in, IDA PMID:17054925; IDA PMID:22342979; IBA; IEA
- SLC12A6 (solute carrier family 12 member 6): involved in, NAS PMID:10187864
- STAB2 (stabilin 2): involved in, NAS PMID:12077138
- APOD (apolipoprotein D): involved in, NAS PMID:21705670
- NUCLEOLIN (nucleolin multifunctional protein): involved in, IDA PMID:16403913
- CEACAM1 (CEA cell adhesion molecule 1): involved in, NAS PMID:15687237
- HOXA7 (homeobox A7): involved in, IEP PMID:17972163
- CCN3 (cellular communication network factor 3): involved in, IDA PMID:12695522
- NRP1 (neuropilin 1): involved in, IMP (occurs in endothelial cell of umbilical vein) PMID:23639442; IEA; ISS (occurs in retina) PMID:24401374
- TMEM201 (transmembrane protein 201): involved in, IMP PMID:35311970; IBA; IEA
- JAG1 (jagged canonical Notch ligand 1): involved in, NAS PMID:8955070
- SLC31A1 (solute carrier family 31 member 1): involved in, IMP PMID:35027734; ISS; IEA
- GAB1 (GRB2 associated binding protein 1): involved in, IMP (occurs in microvascular endothelial cell) PMID:17178724
- BMPR1A (bone morphogenetic protein receptor type 1A): involved in, IMP (occurs in microvascular endothelial cell) PMID:24882581
- IL18 (interleukin 18): involved in, IDA PMID:11466388
- MCAM (melanoma cell adhesion molecule): acts upstream of or within, IDA PMID:23878390 | involved in, IBA
- S100A7 (S100 calcium binding protein A7): involved in, NAS PMID:16357139
- NRCAM (neuronal cell adhesion molecule): involved in, IEP PMID:11866539
- HOXB3 (homeobox B3): involved in, IEP PMID:17972163
- LEPR (leptin receptor): involved in, IMP PMID:21771332
- JAM3 (junctional adhesion molecule 3): involved in, IDA PMID:20592283; IEA
- GPR15 (G protein-coupled receptor 15): involved in, IMP PMID:28386128; IBA
- NDNF (neuron derived neurotrophic factor): involved in, IDA PMID:24706764
- ANGPT1 (angiopoietin 1): involved in, IDA PMID:22342979; IBA
- CD93 (CD93 molecule): involved in, IDA PMID:28671670; IBA
- AAMP (angio associated migratory cell protein): involved in, NAS PMID:10329261
- KDR (kinase insert domain receptor): involved in, TAS PMID:10022831; IBA
- EGF (epidermal growth factor): involved in, IDA PMID:15611079
- RAMP1 (receptor activity modifying protein 1): involved in, IDA PMID:20596610
- HOXB13 (homeobox B13): involved in, IEP PMID:17972163
- MMRN2 (multimerin 2): involved in, IDA PMID:31138217; IBA; IEA
- HMOX1 (heme oxygenase 1): involved in, TAS PMID:12239590
- PANK2 (pantothenate kinase 2): involved in, IMP PMID:30221726
- ACVRL1 (activin A receptor like type 1): involved in, IMP PMID:16752392; IMP (occurs in vein endothelial cell) PMID:32082362; IBA
- CXCL8 (C-X-C motif chemokine ligand 8): involved in, TAS PMID:11483765
- RORA (RAR related orphan receptor A): involved in, IMP PMID:18658046
- NRP2 (neuropilin 2): involved in, NAS PMID:11112349; IEA
- HOXA3 (homeobox A3): involved in, IEP PMID:17972163
- EPHB4 (EPH receptor B4): involved in, IDA PMID:12734395; IMP PMID:28687708; IMP PMID:30578106; IBA; 1 more
- SAT1 (spermidine/spermine N1-acetyltransferase 1): involved in, IEP PMID:11866539
- NOX5 (NADPH oxidase 5): involved in, IDA PMID:17275676
- ATP5IF1 (ATP synthase inhibitory factor subunit 1): involved in, TAS PMID:15528193
- ANG (angiogenin): acts upstream of or within, IDA PMID:8448182 | involved in, TAS PMID:16567967; IMP PMID:17125737; IMP PMID:2479414; IDA PMID:3470787; 2 more
- FGFR2 (fibroblast growth factor receptor 2): involved in, ISS; IBA
- RAMP2 (receptor activity modifying protein 2): involved in, IDA PMID:20596610; IBA
- PDGFA (platelet derived growth factor subunit A): involved in, ISS; IBA
- MINAR2 (membrane integral NOTCH2 associated receptor 2): involved in, IMP PMID:35727972
- GDF2 (growth differentiation factor 2): involved in, IMP PMID:23972370
- ITGAV (integrin subunit alpha V): involved in, IEP PMID:11866539; IBA; IEA
- ADGRG1 (adhesion G protein-coupled receptor G1): involved in, IDA PMID:21724588
- ID1 (inhibitor of DNA binding 1): involved in, TAS PMID:14522471
- RASIP1 (Ras interacting protein 1): involved in, ISS; IBA; IEA
- CCL2 (C-C motif chemokine ligand 2): involved in, TAS PMID:18334747
- ACTG1 (actin gamma 1): acts upstream of or within positive effect, IMP (occurs in endothelial cell) PMID:25705373
- EIF2AK3 (eukaryotic translation initiation factor 2 alpha kinase 3): involved in, IMP PMID:22915762
- GJA5 (gap junction protein alpha 5): involved in, IEP PMID:11866539
- EPHB1 (EPH receptor B1): involved in, IDA PMID:9499402
- NOX1 (NADPH oxidase 1): involved in, IMP PMID:11805326
- TGFBI (transforming growth factor beta induced): involved in, IEP PMID:11866539
- SERPINE1 (serpin family E member 1): involved in, IEP PMID:11866539
- PDCL3 (phosducin like 3): involved in, IMP PMID:26059764; IBA; IEA
- ITGB1 (integrin subunit beta 1): involved in, IDA PMID:29763414; IEA
- PRKX (protein kinase cAMP-dependent X-linked catalytic subunit): involved in, IMP PMID:21684272; IEA
- ERAP1 (endoplasmic reticulum aminopeptidase 1): involved in, TAS PMID:15691326
- HEY1 (hes related family bHLH transcription factor with YRPW motif 1): involved in, IEP PMID:11866539
- RASA1 (RAS p21 protein activator 1): involved in, IMP PMID:30578106
- ESM1 (endothelial cell specific molecule 1): involved in, IEP PMID:11866539
- SCG2 (secretogranin II): involved in, IDA PMID:14970115; IBA; IEA
- IGFBP7 (insulin like growth factor binding protein 7): involved in, IDA PMID:38218180; IBA
- PTPRB (protein tyrosine phosphatase receptor type B): involved in, IDA PMID:19136612; IBA; IEA
- ADM2 (adrenomedullin 2): involved in, IDA PMID:20596610
- ANGPT4 (angiopoietin 4): involved in, IDA PMID:15284220
- ATP5F1B (ATP synthase F1 subunit beta): involved in, IMP PMID:17510399
- PROK2 (prokineticin 2): involved in, IDA (occurs in testis) PMID:12604792
- PXDN (peroxidasin): acts upstream of, IMP PMID:29982533
- SOX18 (SRY-box transcription factor 18): involved in, IEP PMID:16882943; IBA
- RNF213 (ring finger protein 213): involved in, IMP PMID:26126547; IMP PMID:26278786; IEA
- PLXDC1 (plexin domain containing 1): involved in, NAS PMID:10947988
- ITGA5 (integrin subunit alpha 5): involved in, TAS PMID:19267251; IBA
- TEK (TEK receptor tyrosine kinase): involved in, IDA PMID:15284220; IDA PMID:17054925; IDA PMID:22342979; ISS; 2 more
- ROBO4 (roundabout guidance receptor 4): involved in, IMP PMID:15849270
- SOX17 (SRY-box transcription factor 17): involved in, ISS; IBA
- SIRT1 (sirtuin 1): involved in, IDA PMID:20620956; IEA
- LEP (leptin): involved in, IDA PMID:19910644; IDA PMID:21771332
- GNAI2 (G protein subunit alpha i2): involved in, IMP PMID:38505600; IEA
- MYH9 (myosin heavy chain 9): involved in, IDA PMID:16403913
- PTK2 (protein tyrosine kinase 2): involved in, TAS PMID:20552554
- VEGFA (vascular endothelial growth factor A): involved in, IDA PMID:11427521; IDA PMID:21771332; IEA
- VASH1 (vasohibin 1): acts upstream of or within, IDA PMID:15467828
- ANXA2 (annexin A2): involved in, IEP PMID:11866539
- C1GALT1 (core 1 synthase, glycoprotein-N-acetylgalactosamine 3-beta-galactosyltransferase 1): involved in, IMP PMID:17228361
- EPGN (epithelial mitogen): involved in, IDA PMID:15611079

Genes annotated directly: involved in, IBA (18):
AMOT, COL18A1, BCAM, S1PR1, MEIS3, ITGA2B, TBX4, MEIS1, MEIS3P2, EPHA2, MEIS3P1, AGGF1, PKNOX1, PDGFRB, EPAS1, AMOTL1, APOLD1, AMOTL2

Genes annotated directly: involved in, IEA (12):
MMP14, EDN2, VEGFC, NPPC, ACKR3, BLOC1S6, YWHAZ, MMP2, FGF10, FBN1, EDNRA, ITGB3

Genes annotated directly: involved in, ISS (11):
ADAM8, CASP8, DLL4, ENPEP, HAND1, NRXN1, NRXN3, RBPJ, SRPK2, TBX1, XBP1

Genes annotated directly: involved in, ISS; IEA (5):
EPHB2, EPHB3, MED1, PLXND1, THY1

Complexes and other annotated entities (1):
- Vascular endothelial growth factor A complex: involved in, IDA PMID:21771332

Further genes annotated to more specific terms (70):
NRARP, CD34, ADIPOR2, PIK3R3, TGFBR2, HPSE, CRIPTO, NOTCH3, CDH13, E2F8, PTK2B, SHH, GPLD1, MIA3, SRF, COL4A1, FLT4, SLIT2, RECK, CLEC14A, PDGFRA, PARVA, RTN4, FLT1, SEMA5A,
OTULIN, DAG1, ADGRA2, NAXE, ITGB1BP1, THBS1, EHD4, TGFBR1, VEGFB, AKT1, BMP4, E2F7, TGFB1, ROBO1, RSPO3, CCBE1, NOTCH2, ENG, SPTBN4, VEGFD, CTNND1, PRCP, GATA2, TCF21, NOTCH4,
CDH5, EGR3, NR4A1, PACSIN2, MIR15B, PGF, MICALL1, TMEM215, DLL1, YJEFN3, SEMA3E, GREM1, MIR16-1, BMPER, LOXL2, NPR2, SFRP2, JMJD6, FGF2, ADTRP

GO term: angiogenesis
Blood vessel formation when new vessels emerge from the proliferation of pre-existing blood vessels.
Identifier: GO:0001525
Synonyms: blood vessel formation from pre-existing blood vessels
Parent terms: is a anatomical structure formation involved in morphogenesis; part of blood vessel morphogenesis
Child terms with annotated genes: branching involved in blood vessel morphogenesis (16); sprouting angiogenesis (62); angiogenesis involved in wound healing (13); angiogenesis involved in coronary vascular morphogenesis (4); glomerular capillary formation (6)
